Organism: Mus musculus
Source: Gene Ontology annotations
Aspect: biological process
Evidence codes: IDA direct assay; IEA electronic annotation; ISO sequence orthology; ISS sequence or structural similarity; NAS non-traceable author statement

Genes annotated directly (11):
- Bglap (bone gamma carboxyglutamate protein): involved in, IEA
- Bglap3 (bone gamma-carboxyglutamate protein 3): involved in, IEA
- Kbtbd2 (kelch repeat and BTB (POZ) domain containing 2): involved in, IEA; ISO
- Uso1 (USO1 vesicle docking factor): acts upstream of or within, IDA PMID:15800058
- Bglap2 (bone gamma-carboxyglutamate protein 2): involved in, IEA
- Gpld1 (glycosylphosphatidylinositol specific phospholipase D1): involved in, ISS; ISO
- Atp2b1 (ATPase, Ca++ transporting, plasma membrane 1): involved in, ISS; IEA; ISO
- Ncoa2 (nuclear receptor coactivator 2): involved in, NAS PMID:16373399
- Ncoa1 (nuclear receptor coactivator 1): involved in, NAS PMID:16373399
- Pparg (peroxisome proliferator activated receptor gamma): involved in, NAS PMID:16373399
- Cul3 (cullin 3): acts upstream of or within, ISO | involved in, IEA; ISO

Complexes and other annotated entities (2):
- PPARgamma-NCOA1 activated nuclear receptor complex: involved in, NAS PMID:16373399
- PPARgamma-NCOA2 activated nuclear receptor complex: involved in, NAS PMID:16373399

Further genes annotated to more specific terms (101):
Marcks, Myo1c, Grk2, Sco1, Prkaa1, Rela, Myo5a, Prkcd, Mir143, Enpp1, Tns2, Atp6v0a2, C1qtnf12, Lmbrd1, Grb10, Ins1, Fbxw8, Appl2, Esrra, Grb14, Lonp1, Lpl, Ins2, Tsc2, Snx5,
Inppl1, Prkcq, Trim72, Ptpre, C1qtnf9, Sirt1, Prkcb, Atp6v0b, Sorbs1, Tnf, Pid1, Gpr21, Atp6v1f, Prkca, Ptpn11, Zbtb7b, Pip4k2c, Atp6v1d, Inpp5k, Atp6v0d1, Echdc3, Ptpn2, Agt, Zfp592, Opa1,
Atp6v0e, Atp6v1h, Pip4k2b, Rbx1, Socs1, Rps6kb1, Ctsd, Mtor, Nr1h4, Ahsg, Gsk3b, Rps6kb2, Trib3, Gsk3a, Ankrd26, Ptprj, Pak1, Kank1, Atp6v1c1, Mstn, Nucleolin, Igf2, Blvrb, Nck1, Socs3,
Atp6v1a, Nucks1, Gkap1, Irs1, Src, Serpina12, Cul7, Sorl1, Ide, Prkcz, Nucb2, Ptprf, Osbpl8, Il1b, Atp6v0c, Atp6v1g1, Erfe, Pip4k2a, Ptpn1, Lep, Ncoa5, Adipor1, Slc27a4, Mapkap1, Mfn2,
Ucn2

GO term: regulation of cellular response to insulin stimulus
Any process that modulates the frequency, rate or extent of cellular response to insulin stimulus.
Identifier: GO:1900076
Parent terms: is a regulation of response to stimulus; is a regulation of cellular process
Regulates: regulates cellular response to insulin stimulus
Child terms with annotated genes: negative regulation of cellular response to insulin stimulus (58); positive regulation of cellular response to insulin stimulus (47)
